microRNA set: ETFRF1
Species: Homo sapiens
Database: miEAA, miRTarBase mature

microRNAs (4):
hsa-miR-15a-5p, hsa-miR-195-5p, hsa-miR-16-5p, hsa-miR-15b-5p
